Disease: nuclear type mitochondrial complex I deficiency 10
Species: Danio rerio
Database: Alliance of Genome Resources disease annotations
Description: A nuclear type mitochondrial complex I deficiency that has material basis in homozygous or compound heterozygous mutation in the NDUFAF2 gene on chromosome 5q12.1.
Identifier: DOID:0112075
Synonyms: MC1DN10; NDUFAF2-RELATED DISORDER
Parent terms: is a autosomal recessive disease; is a nuclear type mitochondrial complex I deficiency
Evidence codes: IEA electronic annotation

Associated genes (1):
- ndufaf2 (NADH:ubiquinone oxidoreductase complex assembly factor 2): implicated via orthology, IEA based on NDUFAF2 (Hsa)
